GO0019894 kinesin binding
Homo sapiens, miEAA, miRWalk GO mature

microRNAs (54):
hsa-let-7a-5p, hsa-let-7b-5p, hsa-let-7c-5p, hsa-miR-1-3p, hsa-miR-100-5p, hsa-miR-101-3p, hsa-miR-106b-5p, hsa-miR-124-3p, hsa-miR-1295a, hsa-miR-1303, hsa-miR-1307-3p, hsa-miR-130b-3p, hsa-miR-145-5p, hsa-miR-153-3p, hsa-miR-155-5p, hsa-miR-16-5p, hsa-miR-186-5p, hsa-miR-191-3p, hsa-miR-192-5p, hsa-miR-193b-3p, hsa-miR-196a-5p, hsa-miR-19b-3p, hsa-miR-21-5p, hsa-miR-221-3p, hsa-miR-222-3p,
hsa-miR-23b-3p, hsa-miR-24-3p, hsa-miR-26b-5p, hsa-miR-27b-3p, hsa-miR-296-3p, hsa-miR-301a-3p, hsa-miR-30c-5p, hsa-miR-3176, hsa-miR-32-5p, hsa-miR-320a-3p, hsa-miR-324-5p, hsa-miR-326, hsa-miR-331-3p, hsa-miR-335-5p, hsa-miR-346, hsa-miR-34a-5p, hsa-miR-378a-3p, hsa-miR-425-5p, hsa-miR-455-3p, hsa-miR-484, hsa-miR-644a, hsa-miR-652-3p, hsa-miR-671-3p, hsa-miR-7-5p, hsa-miR-744-5p,
hsa-miR-9-5p, hsa-miR-92a-3p, hsa-miR-93-3p, hsa-miR-93-5p
